Sabellastarte magnifica: curated Gene Ontology annotations
Source: UniProt-GOA
Evidence codes: IDA direct assay; IPI physical interaction; ISS sequence or structural similarity

extracellular region (cellular component, GO:0005576)
- P86516 (Carboxypeptidase): located in, ISS

carboxypeptidase activity (molecular function, GO:0004180)
- P86516: enables, IDA PMID:19694804

metallopeptidase activity (molecular function, GO:0008237)
- P86516: enables, IDA PMID:19694804

peptidase inhibitor activity (molecular function, GO:0030414)
- P84875 (Carboxypeptidase inhibitor SmCI): enables, IDA PMID:23746805

protein binding (molecular function, GO:0005515)
- P84875: enables, IPI with UniProtKB:Q9UI42-1 PMID:23746805

zinc ion binding (molecular function, GO:0008270)
- P86516: enables, IDA PMID:19694804
